Organism: Mus musculus
Source: Gene Ontology annotations
Aspect: biological process
Evidence codes: IBA biological aspect of ancestor; IEA electronic annotation; ISO sequence orthology; ISS sequence or structural similarity

Genes annotated directly (2):
- Wdr6 (WD repeat domain 6): involved in, ISS; IEA; ISO
- Ftsj1 (FtsJ RNA 2'-O-methyltransferase 1): involved in, ISS; IBA; IEA; ISO

GO term: wobble position ribose methylation
The process in which the ribose base of the nucleotide at position 34 in the anticodon of a tRNA is post-transcriptionally methylated at the 2'O position.
Identifier: GO:0002130
Parent terms: is a tRNA nucleoside ribose methylation
